# glutathione-mediated detoxification II

Organism: Saccharomyces cerevisiae
Source: YeastCyc, ConsensusPathDB

Genes (13):
- YBT1 (bile acid-transporting ATPase YBT1)
- ATG42 (carboxypeptidase C)
- GTT1 (bifunctional glutathione transferase/peroxidase)
- GTO1 (omega-class glutathione transferase)
- GTT2 (glutathione transferase GTT2)
- STR3 (cystathionine beta-lyase STR3)
- GTT3 (Gtt3p)
- ECM38 (gamma-glutamyltransferase)
- PRC1 (carboxypeptidase C PRC1)
- YCF1 (ATP-binding cassette glutathione S-conjugate transporter YCF1)
- URE2 (glutathione peroxidase)
- IRC7 (cysteine-S-conjugate beta-lyase IRC7)
- ECM4 (S-glutathionyl-(chloro)hydroquinone reductase)
